GO term: isopentenyl diphosphate biosynthetic process, mevalonate pathway
Species: Arabidopsis thaliana
Database: Gene Ontology annotations
Description: The chemical reactions and pathways resulting in the formation of isopentenyl diphosphate, via the intermediate mevalonate. This pathway converts acetate, in the form of acetyl-CoA, to isopentenyl diphosphate (IPP), the fundamental unit in isoprenoid biosynthesis, through a series of mevalonate intermediates.
Identifier: GO:0019287
Synonyms: Ac-MVA pathway; acetate-mevalonate pathway; isopentenyl diphosphate anabolism, mevalonate pathway; isopentenyl diphosphate biosynthetic process via mevalonate; isopentenyl diphosphate formation, mevalonate pathway; isopentenyl diphosphate synthesis, mevalonate pathway
Parent terms: is a acetyl-CoA metabolic process; is a isopentenyl diphosphate biosynthetic process
Aspect: biological process
Evidence codes: IBA biological aspect of ancestor; IDA direct assay; IEA electronic annotation; IMP mutant phenotype; TAS traceable author statement

Genes annotated directly (7):
- AT1G31910 (GHMP kinase family protein): involved in, IDA PMID:24327557; IBA; IEA
- AT3G54250 (GHMP kinase family protein): involved in, IEA; IBA
- HMG1 (hydroxy methylglutaryl CoA reductase 1): acts upstream of or within, IDA PMID:21478440
- HMGS (hydroxymethylglutaryl-CoA synthase / HMG-CoA synthase / 3-hydroxy-3-methylglutaryl coenzyme A synthase): acts upstream of or within, TAS PMID:12777052
- LOI1 (Pentatricopeptide repeat (PPR) superfamily protein): acts upstream of or within, IMP PMID:17213228
- MK (mevalonate kinase): involved in, IBA; IEA
- MVD1 (mevalonate diphosphate decarboxylase 1): acts upstream of or within, TAS PMID:12777052 | involved in, IDA PMID:24327557; IEA; IBA
